ZNF138 (zinc finger protein 138)
Homo sapiens, ChEA3, ARCHS4 co-expression library

Content: the 300 genes whose expression follows the factor's most closely across public RNA-seq samples

Co-expressed genes (300):
MLLT11 SRP9 FNBP1L GSTA4 STMN1 CXADR HDAC2 VBP1 NREP YWHAQ WSB1 SOX11 TUBA1A SLC16A14 RCN2 ZNF254 PAIP2 PFN2 RO60 ATAT1 PCDHB2 ZNF708 BTF3L4 UBE2V2 NAE1
TMSB15A JPT1 TUBB2B SUMO2 MSMO1 SUB1 TLN1 MARCHF6 SSBP2 CRMP1 MORF4L1 PGAP1 KIAA1586 ZNF260 NUCB1 CAPNS1 KLHL7 PTBP2 BEX4 SNRPE MYH9 ZFAND6 CHMP4B LAMP1 FDFT1
MINK1 TRIM36 FXYD6 ZNF770 MOB4 ZNF91 GNG2 ORC3 ANXA11 MGAT4B HMGCR RPL31P54 HSDL1 ZNF292 DNM2 LRRC40 MSH2 ZNF253 UPF1 WNK3 ZNF300 REEP1 ZNF627 CALM2 MAGED4B
TMEM35A BLCAP CCDC90B ZNF738 NDUFA5 LRP10 NUDT11 CSTF3 SZRD1 SDF4 SOX4 ANKRD46 CBX5 GNAI2 ZC2HC1A TTC3 EIF1B TMEM259 ZNF43 MVP WDR1 RTN3 FZD3 EXOC5 PPP1R9B
ATXN7L3 MRPL42 ZUP1 H2AZ1 SKP1 TUBB2A PJA1 AASDHPPT FGF13 MRFAP1L1 CEP170 CHPF2 GET1 INPPL1 RBBP4 VTA1 FBRS TLE5 TUBB3 EIF4E PPP6R1 GDAP1 FKBP3 MAP7D1 KLHL23
PLEKHM2 ZNF644 CENPB LCORL MORF4L2 CIC EHBP1L1 GNB1 NFE2L1 SUMO1 PAFAH1B3 OGFR UBE2E3 ARHGDIA CD151 HSBP1 PRKCSH MYO1C ERGIC1 DPP10 SUV39H2 NUDT21 SF3A3P2 ZNF883 MTF2
HMGB1 GNB2 YAE1 U2AF2 LASP1 MGAT1 ANAPC13 ELOVL6 RAB5C KATNBL1 STAT6 IDH1 MAP2 DNAJC5 CDC42BPB RAB1B LDHB RAPGEF1 DPYSL5 NIBAN2 ASF1A SUPT6H ISY1-RAB43 SH3GL1 INA
TCEAL7 PNPLA6 MYO9B SANBR RTN1 TFE3 MTND5P16 FLII PSPHP1 CD81 ZC3H7B ERF INF2 FOSL2 GRINA CD24 KIF1C SBNO2 PHF6 PRKACA CTDNEP1 PCNX3 SRP14 FANCL ZNF737
HELLS TNFRSF1A SBF1 CDH2 TAOK2 USP11 WDTC1 MSANTD3-TMEFF1 MAPKAPK2 ZNF675 SH3BP5L ACTN1 CLASP2 MACROH2A2 SMC3 RRBP1 ZNF195 ZBTB7B MAPK10 KCNT2 PACSIN2 MSN TIA1 HLTF RPS6KA4
TMBIM1 FEZ1 ABHD17A BCAS2 TBC1D9B P4HB NACC1 MOGS NCBP2 PLXNB2 SNRPN NOP9 NAP1L3 TAF7 TRIM8 CNOT7 PGAP6 PHYHIPL IRAK1 RANBP17 FAM117B SKA2 TAGLN2 NOVA1 PKIA
G2E3 MAP2K2 FIGN BAG6 NCOR2 IDI1 TNIP1 SKI ACTN4 TERF1 RXRA TPGS2 N4BP2 LSM5 SMARCAD1 PKN1 DCC TSPAN6 ZYX ARAP1 EEF1E1 AKT1 PPP1R18 PPP1R12C CSNK1G2
ZDHHC5 FLNA FURIN TMSB15B ZSWIM8 ATXN7L3B ACADVL TET1 CAPZB MAPK8 NELFB ABI2 SLC38A10 HNRNPL NUDT10 MTRNR2L12 KHNYN ACVR2A MAFK ZNF626 DVL1 HMGN3 ZNF677 PMS1 MAP3K11
